Organism: Homo sapiens
Source: miEAA, GO Annotations indirect mature

microRNAs (35):
- hsa-miR-6883-5p
- hsa-miR-7150
- hsa-miR-1249-5p
- hsa-miR-6780a-5p
- hsa-miR-129-1-3p
- hsa-miR-6785-5p
- hsa-miR-1273h-5p
- hsa-miR-7106-5p
- hsa-miR-532-3p
- hsa-miR-185-5p
- hsa-miR-765
- hsa-miR-6077
- hsa-miR-6779-5p
- hsa-miR-3689c
- hsa-miR-3689b-3p
- hsa-miR-218-5p
- hsa-miR-3665
- hsa-miR-9500
- hsa-miR-2116-3p
- hsa-miR-6814-5p
- hsa-miR-4736
- hsa-miR-30b-3p
- hsa-miR-6778-5p
- hsa-miR-4779
- hsa-miR-92a-3p
- hsa-miR-4713-5p
- hsa-miR-6799-5p
- hsa-miR-4728-5p
- hsa-miR-129-2-3p
- hsa-miR-149-3p
- hsa-miR-128-3p
- hsa-miR-3689a-3p
- hsa-miR-150-5p
- hsa-miR-6797-5p
- hsa-miR-1233-5p

microRNA set: regulation of body fluid levels (GO:0050878)
